GO term: meiosis I
Species: Homo sapiens
Database: Gene Ontology annotations
Description: The first meiotic nuclear division in which homologous chromosomes are paired and segregated from each other, producing two haploid daughter nuclei.
Identifier: GO:0007127
Synonyms: meiosis I nuclear division
Parent terms: is a meiosis I cell cycle process; is a meiotic nuclear division
Child terms with annotated genes: reciprocal meiotic recombination (66); male meiosis I (21); female meiosis I (7); homologous chromosome segregation (53)
Aspect: biological process
Evidence codes: IBA biological aspect of ancestor; IEA electronic annotation; ISS sequence or structural similarity

Genes annotated directly (2):
- MEI1 (meiotic double-stranded break formation protein 1): involved in, IBA
- ZCWPW1 (zinc finger CW-type and PWWP domain containing 1): involved in, ISS (occurs in spermatocyte; part of spermatogenesis)

Genes annotated directly: involved in, IEA (6):
- ATM (ATM serine/threonine kinase)
- BRCA2 (BRCA2 DNA repair associated)
- GSK3B (glycogen synthase kinase 3 beta)
- M1AP (meiosis 1 associated protein)
- MSH4 (mutS homolog 4)
- RAD51 (RAD51 recombinase)

Further genes annotated to more specific terms (105):
- SFR1 (SWI5 dependent homologous recombination repair protein 1)
- HSF2BP (heat shock transcription factor 2 binding protein)
- TRIP13 (thyroid hormone receptor interactor 13)
- SGO2 (shugoshin 2)
- C1orf146 (chromosome 1 open reading frame 146)
- TEX19 (testis expressed 19)
- RNF212 (ring finger protein 212)
- TDRD9 (tudor domain containing 9)
- MLH3 (mutL homolog 3)
- C14orf39 (chromosome 14 open reading frame 39)
- ZSWIM7 (zinc finger SWIM-type containing 7)
- RAD50 (RAD50 double strand break repair protein)
- REC8 (REC8 meiotic cohesin complex component)
- KLHDC3 (kelch domain containing 3)
- SYCE2 (synaptonemal complex central element protein 2)
- MYBL1 (MYB proto-oncogene like 1)
- RNF212B (ring finger protein 212B)
- SLX4 (SLX4 structure-specific endonuclease subunit)
- CNTD1 (cyclin N-terminal domain containing 1)
- NDC80 (NDC80 kinetochore complex component)
- ANKLE1 (ankyrin repeat and LEM domain containing 1)
- RMI1 (RecQ mediated genome instability 1)
- SGO1 (shugoshin 1)
- ZWINT (ZW10 interacting kinetochore protein)
- CCNA1 (cyclin A1)
- EME2 (essential meiotic structure-specific endonuclease subunit 2)
- MRE11 (MRE11 double strand break repair nuclease)
- ERCC4 (ERCC excision repair 4, endonuclease catalytic subunit)
- TOP6BL (TOP6B like initiator of meiotic double strand breaks)
- RAD54L (RAD54 like)
- FIRRM (FIGNL1 interacting regulator of recombination and mitosis)
- TEX12 (testis expressed 12)
- DNMT3L (DNA methyltransferase 3 like)
- BRIP1 (BRCA1 interacting DNA helicase 1)
- SYCP1 (synaptonemal complex protein 1)
- KASH5 (KASH domain containing 5)
- DDX4 (DEAD-box helicase 4)
- TOP2A (DNA topoisomerase II alpha)
- FMN2 (formin 2)
- PSMC3IP (PSMC3 interacting protein)
- TERB1 (telomere repeat binding bouquet formation protein 1)
- ZSCAN21 (zinc finger and SCAN domain containing 21)
- MUS81 (MUS81 structure-specific endonuclease subunit)
- RAD51C (RAD51 paralog C)
- IHO1 (interactor of HORMAD1 1)
- FBXO47 (F-box protein 47)
- RAD51B (RAD51 paralog B)
- BRME1 (break repair meiotic recombinase recruitment factor 1)
- SPO11 (SPO11 initiator of meiotic double strand breaks)
- EME1 (essential meiotic structure-specific endonuclease 1)
- CENPS (centromere protein S)
- SPIDR (scaffold protein involved in DNA repair)
- BTBD18 (BTB domain containing 18)
- HFM1 (helicase for meiosis 1)
- SYCE1L (synaptonemal complex central element protein 1 like)
- P3H4 (prolyl 3-hydroxylase family member 4 (inactive))
- FOXJ3 (forkhead box J3)
- RAD21 (RAD21 cohesin complex component)
- RAD51D (RAD51 paralog D)
- CENPX (centromere protein X)
- TRIM75 (tripartite motif containing 75)
- CCNB1IP1 (cyclin B1 interacting protein 1)
- SUN1 (Sad1 and UNC84 domain containing 1)
- STAG3 (STAG3 cohesin complex component)
- FIGNL1 (fidgetin like 1)
- MEIKIN (meiotic kinetochore factor)
- SYCP3 (synaptonemal complex protein 3)
- SIRT7 (sirtuin 7)
- MEIOB (meiosis specific with OB-fold)
- BRDT (bromodomain testis associated)
- SPATA22 (spermatogenesis associated 22)
- SYCE1 (synaptonemal complex central element protein 1)
- MND1 (meiotic nuclear divisions 1)
- PTTG3P (pituitary tumor-transforming 3, pseudogene)
- SLC25A31 (solute carrier family 25 member 31)
- UBR2 (ubiquitin protein ligase E3 component n-recognin 2)
- DMC1 (DNA meiotic recombinase 1)
- ANKRD31 (ankyrin repeat domain 31)
- FANCM (FA complementation group M)
- BAG6 (BAG cochaperone 6)
- MOV10L1 (Mov10 like RNA helicase 1)
- MAJIN (membrane anchored junction protein)
- RPL10L (ribosomal protein L10 like)
- TOP2B (DNA topoisomerase II beta)
- SWI5 (SWI5 homologous recombination repair protein)
- SYCP2 (synaptonemal complex protein 2)
- TERB2 (telomere repeat binding bouquet formation protein 2)
- FOXJ2 (forkhead box J2)
- PTTG1 (PTTG1 regulator of sister chromatid separation, securin)
- HORMAD2 (HORMA domain containing 2)
- MSH5 (mutS homolog 5)
- SLC2A8 (solute carrier family 2 member 8)
- MEI4 (meiotic double-stranded break formation protein 4)
- TEX15 (testis expressed 15, meiosis and synapsis associated)
- PRDM9 (PR/SET domain 9)
- SHOC1 (shortage in chiasmata 1)
- PTTG2 (pituitary tumor-transforming 2)
- TEX11 (testis expressed 11)
- SKP1 (S-phase kinase associated protein 1)
- HORMAD1 (HORMA domain containing 1)
- RAD54B (RAD54 homolog B)
- FANCD2 (FA complementation group D2)
- MEIOC (meiosis specific with coiled-coil domain)
- ING2 (inhibitor of growth family member 2)
- SYCE3 (synaptonemal complex central element protein 3)
